Arecoline hydrobromide
Homo sapiens, DSigDB

Evidence: ChEMBL activity

Targets (1):
- MCOLN3 (mucolipin TRP cation channel 3): EC50 2260.0 nM
